SDR42E2 (Homo sapiens): relations recorded in curated interaction databases

SDR42E2 interacts with MYLK (IntAct/BioGRID) [PMID 30021884]; NUMA1 (IntAct/BioGRID) [PMID 30021884]; VRK1 (BioGRID) [PMID 28927264].